Organism: Escherichia coli K-12
Source: Gene Ontology annotations
Aspect: molecular function
Evidence codes: IEA electronic annotation

Genes annotated directly (1):
- pyrD: enables, IEA

GO term: dihydroorotate dehydrogenase (quinone) activity
(S)-dihydroorotate + a quinone = orotate + a quinol.
Identifier: GO:0106430
Parent terms: is a dihydroorotate dehydrogenase activity; is a oxidoreductase activity, acting on the CH-CH group of donors, quinone or related compound as acceptor
